Organism: Drosophila melanogaster
Source: Alliance of Genome Resources disease annotations
Evidence codes: IEA electronic annotation

Associated genes (1):
- Dsor1 (Downstream of raf1): implicated via orthology, IEA based on MAP2K1 (Hsa)

Disease: melorheostosis
An osteosclerosis that has material basis in a mutation of the LEMD3 gene which results in a hyperdense bony cortex.
Identifier: DOID:4253
Synonyms: MEL; Melorheostoses; MELORHEOSTOSIS, ISOLATED; MELORHEOSTOSIS, ISOLATED, SOMATIC MOSAIC; Melorheostosis of Leri
Parent terms: is a osteosclerosis
